Compound: LENVATINIB
Species: Homo sapiens
Database: Probes & Drugs

Targets (41):
- PDGFRB (platelet derived growth factor receptor beta): biochemical pActivity 6.96
- SLC6A3 (solute carrier family 6 member 3): biochemical pActivity 5.85
- SLK (STE20 like kinase): biochemical pActivity 5.41
- MAP4K5 (mitogen-activated protein kinase kinase kinase kinase 5): biochemical pActivity 5.51
- KIF5B (kinesin family member 5B): biochemical pActivity 8.0
- MAP3K6 (mitogen-activated protein kinase kinase kinase 6): biochemical pActivity 5.8
- MAPK14 (mitogen-activated protein kinase 14): biochemical pActivity 6.66
- MAPKAPK2 (MAPK activated protein kinase 2): biochemical pActivity 7.2
- ESR1 (estrogen receptor 1): biochemical pActivity 4.59
- MAP2K5 (mitogen-activated protein kinase kinase 5): biochemical pActivity 5.54
- BCR (BCR activator of RhoGEF and GTPase): biochemical pActivity 5.39
- PDE4A (phosphodiesterase 4A): biochemical pActivity 5.03
- FGFR4 (fibroblast growth factor receptor 4): inhibitor; biochemical pActivity 7.57
- FECH (ferrochelatase): biochemical pActivity 5.55
- KDR (kinase insert domain receptor): inhibitor; biochemical pActivity 8.4; cellular pActivity 8.57
- FLT1 (fms related receptor tyrosine kinase 1): inhibitor; biochemical pActivity 7.66
- FGFR3 (fibroblast growth factor receptor 3): inhibitor; biochemical pActivity 7.57
- PTK6 (protein tyrosine kinase 6): biochemical pActivity 6.76
- AURKB (aurora kinase B): biochemical pActivity 5.75
- DDR2 (discoidin domain receptor tyrosine kinase 2): biochemical pActivity 6.66
- STK10 (serine/threonine kinase 10): biochemical pActivity 6.1
- CCDC6 (coiled-coil domain containing 6): biochemical pActivity 8.0
- DDR1 (discoidin domain receptor tyrosine kinase 1): biochemical pActivity 7.34
- FGFR1 (fibroblast growth factor receptor 1): inhibitor; biochemical pActivity 7.38
- RIPK2 (receptor interacting serine/threonine kinase 2): biochemical pActivity 7.96
- MAP4K2 (mitogen-activated protein kinase kinase kinase kinase 2): biochemical pActivity 6.24
- RIPK3 (receptor interacting serine/threonine kinase 3): biochemical pActivity 6.5
- ABL1 (ABL proto-oncogene 1, non-receptor tyrosine kinase): biochemical pActivity 5.42
- CA5A (carbonic anhydrase 5A): biochemical pActivity 6.88
- ERN1 (endoplasmic reticulum to nucleus signaling 1): biochemical pActivity 5.65
- PDGFRA (platelet derived growth factor receptor alpha): inhibitor; biochemical pActivity 7.29
- KIT (KIT proto-oncogene, receptor tyrosine kinase): inhibitor; biochemical pActivity 7.07
- FLT4 (fms related receptor tyrosine kinase 4): inhibitor; biochemical pActivity 8.28
- NQO2 (N-ribosyldihydronicotinamide:quinone dehydrogenase 2): biochemical pActivity 5.82
- FGFR2 (fibroblast growth factor receptor 2): inhibitor; biochemical pActivity 7.76
- TNIK (TRAF2 and NCK interacting kinase): biochemical pActivity 6.25
- TBXA2R (thromboxane A2 receptor): cellular pActivity 4.94
- NCOA4 (nuclear receptor coactivator 4): biochemical pActivity 8.0
- ADORA3 (adenosine A3 receptor): biochemical pActivity 4.9
- KCNH2 (potassium voltage-gated channel subfamily H member 2): biochemical pActivity 4.92
- RET (ret proto-oncogene): inhibitor; biochemical pActivity 8.52
